Relations of Homo sapiens RABL2B in curated interaction databases, through Pathway Commons

RABL2B interacts with CDC42EP4 (BioGRID) [PMID 33961781]; CEP19 (IntAct/BioGRID) [PMID 16189514, 28625565, 32296183, 33961781]; CEP350 (BioGRID) [PMID 33961781]; CEP43 (BioGRID) [PMID 28625565, 33961781]; ELAVL1 (BioGRID) [PMID 19322201]; FGFR3 (IntAct) [PMID 32814053]; GSN (IntAct) [PMID 32814053]; IDI2 (IntAct/BioGRID) [PMID 26186194, 28514442, 33961781]; IFT88 (BioGRID) [PMID 28625565]; PPP2R3C (BioGRID) [PMID 33961781]; RASEF (IntAct/BioGRID) [PMID 26186194, 28514442, 33961781]; TUFM (IntAct/BioGRID) [PMID 30021884]; UBQLN1 (IntAct) [PMID 32814053].